mitochondrial membrane
Candida dubliniensis CD36, Gene Ontology annotations

Either of the lipid bilayers that surround the mitochondrion and form the mitochondrial envelope.

Identifier: GO:0031966
Parent terms: is a organelle membrane; part of mitochondrial envelope
Child terms with annotated genes: mitochondrial outer membrane (2); mitochondrial inner membrane (10)
Aspect: cellular component
Evidence codes: IEA electronic annotation

Genes annotated directly: located in, IEA (4):
CD36_35526, CD36_51890, MSS51, PEL1

Further genes annotated to more specific terms (12):
- CD36_01370 (uncharacterized protein)
- CD36_11050 (uncharacterized protein)
- CD36_18210 (uncharacterized protein)
- CD36_20650 (uncharacterized protein)
- CD36_33000 (uncharacterized protein)
- CD36_34200 (mitochondrial pyruvate carrier)
- CD36_35300 (uncharacterized protein)
- CD36_35410 (4-hydroxybenzoate octaprenyltransferase)
- CD36_43490 (uncharacterized protein)
- PRP13 (Prp13p)
- RIP1 (ubiquinol--cytochrome-c reductase catalytic subunit)
- TOM40 (Tom40p)
